Organism: Homo sapiens
Source: miEAA, miRBase Seed family mature

microRNAs (1):
hsa-miR-3179

microRNA set: GAAGGGG
